UDP biosynthetic process
Arabidopsis thaliana, Gene Ontology annotations

The chemical reactions and pathways resulting in the formation of UDP, uridine (5'-)diphosphate.

Identifier: GO:0006225
Synonyms: UDP anabolism; UDP biosynthesis; UDP formation; UDP synthesis
Parent terms: is a pyrimidine ribonucleoside diphosphate biosynthetic process; is a pyrimidine ribonucleotide biosynthetic process; is a UDP metabolic process
Aspect: biological process
Evidence codes: IBA biological aspect of ancestor

Genes annotated directly: involved in, IBA (5):
- AT3G60961 (P-loop containing nucleoside triphosphate hydrolases superfamily protein)
- AT3G18680 (Amino acid kinase family protein)
- AT4G25280 (P-loop containing nucleoside triphosphate hydrolases superfamily protein)
- AT3G60180 (P-loop containing nucleoside triphosphate hydrolases superfamily protein)
- PYR6 (P-loop containing nucleoside triphosphate hydrolases superfamily protein)
